Disease: Sick Sinus Syndrome
Species: Homo sapiens
Database: Comparative Toxicogenomics Database
Identifier: MESH:D012804

Marker or mechanism genes (3):
- CACNA1D (calcium voltage-gated channel subunit alpha1 D): PMID 26831068
- MYH6 (myosin heavy chain 6): PMID 21378987
- POMC (proopiomelanocortin): PMID 19039989

Therapeutic target genes (1):
- KCNJ5 (potassium inwardly rectifying channel subfamily J member 5): PMID 26831068
